# Retinopathy pigmentary mental retardation

Organism: Homo sapiens
Source: Enrichr library Rare Diseases AutoRIF ARCHS4 Predictions
Set type: genes associated with a disease
Resource: https://amp.pharm.mssm.edu/geneshot/

Genes (200):
DHRS7C, SMTNL2, LRRC14B, CASQ1, CAND2, JPH1, PDE4DIP, TRDN, NNT, AMOTL1, KLHL31, CORO6, ADSS1, TRIM54, NBPF1, PEBP4, LDB3, SNTA1, NDUFS1, TNNC2, AP002962.1, SH3BGR, XRCC2, DCAF6, SMYD1,
PDLIM3, CKAP5, BTBD1, SMTNL1, TTN, COQ9, MYOZ1, TXLNB, SRPK3, TACC2, TNNI2, HLTF, CTNNA3, PERM1, CFL2, MYOM2, PCM1, PPP2R3A, SRL, PTK2, RDH16, FYCO1, LRRC2, MYH2, TIGD1,
TEAD1, PHKA1, MYOT, CACNG1, SLN, YIPF7, MYBPC1, ASB11, CNN3, CA3, AGL, GAMT, ASB2, PLCD4, ATP2A1, ABRA, CSTPP1, SGCA, GOT2, USP13, CECR7, TMOD4, BEST3, COQ8A, ACTN2,
SCN4A, FBP2, SGCG, UNC45B, PRKAG3, AC013461.1, KCNJ12, AOPEP, PACSIN3, MYL3, RPAP2, COX6A2, CH17-472G23.4, MYO18B, KLHL38, AMPD1, XIRP2, CKM, KCNV1, NRAP, BRWD1, INTU, HERC2, LRRC20, NIPSNAP2,
AKR1B15, MYLK2, RPL3L, MYL1, ALPK3, MYH1, PFKM, TCEA3, KLHL40, TNNT3, ASB10, LMOD2, ACTN3, PHYH, ACAT1, MYLK3, CLTCL1, ANKRD23, RYR1, SAMD4A, PFKFB1, HACD3, TMEM52, C10orf71, ATP5F1B,
MYADML2, FSIP2, PPDPFL, MYORG, PCNT, FAM47E-STBD1, PROB1, SMPX, MYOM1, SYNPO2L, FHL1, SLC25A4, JPH2, MYOZ3, LRRC39, HBS1L, SEMA6C, PPP1R3C, ENO3, PRKAA2, CACNA1S, ZYG11B, DUSP13B, TMEM182, RPL7P3,
AL023806.1, PDLIM5, HJV, TCAP, SMCO1, RBM24, SVIL, TMEM38A, MYBPC2, UBR3, PGM1, STAC3, UQCRC1, SPEG, ACTA1, CPLANE1, FITM1, CKMT2, MYF6, GPSM2, CAVIN4, FBXO40, PPP1R12B, MYOM3, OBSCN,
MB, RP11-766F14.2, MYPN, TNNT1, KLHL41, AGBL1, PGAM2, ART3, PLPP7, TNNC1, PPP1R3A, CMYA5, SHISA4, FRK, APBB2, CSRP3, NEB, SYPL2, STYXL2, FHL3, CAP2, NT5C1A, UCP3, APOBEC2, RP11-536C10.3
